PDRG1
Homo sapiens, miEAA, miRTarBase mature

microRNAs (59):
hsa-miR-17-5p, hsa-miR-519c-3p, hsa-miR-301b-3p, hsa-miR-6867-5p, hsa-miR-3650, hsa-miR-548aj-5p, hsa-miR-615-3p, hsa-miR-519d-3p, hsa-miR-4633-3p, hsa-miR-20a-5p, hsa-miR-6841-3p, hsa-miR-519b-3p, hsa-miR-93-5p, hsa-miR-6851-5p, hsa-miR-502-5p, hsa-miR-548t-5p, hsa-miR-1913, hsa-miR-106a-5p, hsa-miR-4668-5p, hsa-miR-106b-5p, hsa-miR-130b-3p, hsa-miR-4295, hsa-miR-130a-3p, hsa-miR-3666, hsa-miR-548f-5p,
hsa-miR-519a-3p, hsa-miR-6799-5p, hsa-miR-3689d, hsa-miR-548x-5p, hsa-miR-20b-5p, hsa-miR-548aw, hsa-miR-19a-3p, hsa-miR-210-5p, hsa-miR-6510-5p, hsa-miR-6500-5p, hsa-miR-1908-5p, hsa-miR-301a-3p, hsa-miR-1470, hsa-miR-6734-3p, hsa-miR-4667-3p, hsa-miR-324-3p, hsa-miR-1915-5p, hsa-miR-3667-3p, hsa-miR-526b-3p, hsa-miR-3148, hsa-miR-454-3p, hsa-miR-6887-3p, hsa-miR-1468-3p, hsa-miR-18a-3p, hsa-miR-4749-3p,
hsa-miR-324-5p, hsa-miR-4487, hsa-miR-6787-5p, hsa-miR-5584-5p, hsa-miR-6874-5p, hsa-miR-548g-5p, hsa-miR-19b-3p, hsa-miR-663a, hsa-miR-548az-5p
